Organism: Caenorhabditis elegans
Source: WormBase development annotations

Genes expressed at this stage: WBPaper00040986 (56):
nhr-23, ges-1, lin-39, ceh-16, rbm-26, lin-26, C50F7.5, R144.3, F21D5.9, nhr-25, alr-1, ceh-41, dhhc-10, mnm-2, nfyb-1, nhr-171, cep-1, saeg-2, ceh-43, unc-130, lsy-27, nhr-69, ttx-3, rad-54.L2, elt-1,
attf-4, ceh-21, moe-3, tbx-8, C25D7.10, dsl-1, eor-1, madf-10, gadr-1, ama-1, nhr-49, swsn-7, die-1, fkh-4, ceh-6, zip-8, mab-5, elt-6, glp-1, egl-5, pha-4, sup-37, sdz-28, myrf-2, pgp-3,
nhr-68, cnd-1, cdc-5L, pal-1, egl-27, tps-2

Life stage: 424 min post first-cleavage Ce
The time period encompassing the 424th minute post first cleavage at 20 Centigrade with respect to Sulston's lineage tree.
Identifier: WBls:0000535
Parent terms: is a occurrent; is a C. elegans life stage occurring during 1.5-fold embryo; part of 1.5-fold embryo Ce
